Organism: Danio rerio
Source: Alliance of Genome Resources disease annotations
Evidence codes: IEA electronic annotation

Associated genes (1):
- ntrk1 (neurotrophic tyrosine kinase, receptor, type 1): implicated via orthology, IEA based on NTRK1 (Hsa), Ntrk1 (Mmu)

Disease: congenital insensitivity to pain with anhidrosis
A hereditary sensory and autonomic neuropathy characterized by insensitivity to pain and anhidrosis that has material basis in homozygous or compound heterozygous mutation in the NTRK1 gene on chromosome 1q23.
Identifier: DOID:0070146
Synonyms: CIPA; congenital pain insensitivity with anhidrosis; congenital sensory neuropathy with anhidrosis; familial dysautonomia type II; hereditary sensory and autonomic neuropathy 4; hereditary sensory and autonomic neuropathy IV
Parent terms: is a hereditary sensory and autonomic neuropathy; is a autosomal recessive disease; is a anhidrosis; is a Congenital Pain Insensitivity
